jak3
Homo sapiens, Harmonizome dataset GeneRIF Biological Term Annotations

Janus kinase 3. The protein encoded by this gene is a member of the Janus kinase (JAK) family of tyrosine kinases involved in cytokine receptor-mediated intracellular signal transduction. It is predominantly expressed in immune cells and transduces a signal in response to its activation via tyrosine phosphorylation by interleukin receptors. Mutations in this gene are associated with autosomal SCID (severe combined immunodeficiency disease). [provided by RefSeq, Jul 2008] (NCBI Entrez Gene Database, 3718)

Set type: biological term
Association: gene-biological term associations from literature-supported statements describing functions of genes
Measurement: association by literature curation

Genes (36):
- JAK2 (Janus kinase 2)
- STAT5A (signal transducer and activator of transcription 5A)
- PML (PML nuclear body scaffold)
- CXCL12 (C-X-C motif chemokine ligand 12)
- MPL (MPL proto-oncogene, thrombopoietin receptor)
- EGFR (epidermal growth factor receptor)
- SLC15A2 (solute carrier family 15 member 2)
- VEGFA (vascular endothelial growth factor A)
- IL2RG (interleukin 2 receptor subunit gamma)
- JAK3 (Janus kinase 3)
- LYN (LYN proto-oncogene, Src family tyrosine kinase)
- IL12B (interleukin 12B)
- NPM1 (nucleophosmin 1)
- CD247 (CD247 molecule)
- OSM (oncostatin M)
- IL12A (interleukin 12A)
- FLT3 (fms related receptor tyrosine kinase 3)
- TYK2 (tyrosine kinase 2)
- STAT5B (signal transducer and activator of transcription 5B)
- KIT (KIT proto-oncogene, receptor tyrosine kinase)
- ALK (ALK receptor tyrosine kinase)
- JAK1 (Janus kinase 1)
- IL9R (interleukin 9 receptor)
- TSLP (thymic stromal lymphopoietin)
- SETBP1 (SET binding protein 1)
- SOCS3 (suppressor of cytokine signaling 3)
- IL13 (interleukin 13)
- PTPN6 (protein tyrosine phosphatase non-receptor type 6)
- IL2 (interleukin 2)
- IL2RB (interleukin 2 receptor subunit beta)
- NR0B2 (nuclear receptor subfamily 0 group B member 2)
- ADIPOQ (adiponectin, C1Q and collagen domain containing)
- ELAVL1 (ELAV like RNA binding protein 1)
- STAT3 (signal transducer and activator of transcription 3)
- SLC15A1 (solute carrier family 15 member 1)
- PLD2 (phospholipase D2)
